Organism: Homo sapiens
Source: Enrichr library Enrichr Users Contributed Lists 2020
Set type: gene lists contributed by users
Resource: https://maayanlab.cloud/Enrichr

Genes (117):
DSC3, REG3G, PLEKHS1, TNFRSF10A, CACNA1C, SLCO1B7, MSX2, REG4, SLC7A5, KRT6A, SCD, ART3, CRIPTO3, MMP7, SNTB1, CEMIP, SLCO1B3, RRM2, SLC4A8, PMCH, CLDN1, QPCT, RRP12, SEMA3F, SERPINB5,
LCN15, CDH3, DPEP1, VSNL1, MUC5AC, PF4V1, PPBP, CHRM3, QTGAL, IL13RA2, GPSM2, ETV4, KLK10, ATP11A, SERPINA3, CCL20, CXCL2, NKD1, TRAIP, PMCHL1, CEP55, PMCHL2, FAIM2, TNFRSF10D, IL33,
CCNO, PTP4A3, PML, REG1B, IGFBP2, MMP10, DSG4, KRT6C, MMP3, LCN2, LY6G6F, STC2, LPL, CXCL3, REG3A, LZTS3, CXCL11, NMU, TTC9, MYCN, LRP8, CXCL1, CD44, ALDH4A1, SPINK4,
REN, ARG2, LGR5, CDC45, MSX1, AP1S3, ASCL2, REG1A, GABRP, CADPS, NQO1, SLCO1B1, PHLDA1, SLC16A4, ACSL6, TMEM265, DEFA5, NFE2L3, CHI3L1, TLR4, HYAL1, GRM8, PF4, DUSP4, KRT6B,
TACSTD2, OLFM4, S100A2, SRPX2, TRIM29, SLC6A6, TGFBI, FABP6, DSG3, GINS4, SLC22A3, TNFRSF10C, TEAD4, CRIPTO, TNFRSF10B, KLK11, MMP1

Gene list: coloncancerup
